Pathway: Pentose phosphate pathway
Species: Homo sapiens
Database: PANTHER Pathway, Enrichment Map gene sets
Identifier: P02762

Genes (8):
PGD, GPI, HK2, TKT, TALDO1, HK1, HKDC1, RPIA
